Organism: Homo sapiens
Source: miEAA, NPInter precursor

microRNAs (3):
- hsa-mir-6807
- hsa-mir-181c
- hsa-mir-181d

microRNA set: LOC92249
